# regulation of I-kappaB kinase/NF-kappaB signaling (GO:0043122)

Organism: Danio rerio
Source: FishEnrichr library GO Biological Process 2018
Set type: genes annotated to a Gene Ontology biological process

Genes (18):
brd4, chuk, cpne1, edar, ikbkg, mul2, optn, otud7b, prkcbb, sharpin, shrprbck1r, si:dkey-37f18, terf2ip, ticam1, tnfrsf19, traf3ip2b, traf3ip2l, ube2nb
